Organism: Drosophila melanogaster
Source: FlyBase phenotype annotations (phenotypic class, or the anatomical structure affected)

Genes whose perturbation gives this phenotype (49):
- Myt1 (Myt1): Myt1<1> (increased number, somatic clone) PMID:33207203
- bun (bunched): bun<200B> (adult stage, somatic clone) PMID:26323255
- Axn (Axin): Axn<S044230> (somatic clone) PMID:19502486
- Su(H) (Suppressor of Hairless): Su(H)<del47> (somatic clone, increased number) PMID:20147375
- kis (kismet): kis<1> (adult stage, somatic clone) PMID:31112698; kis<EC1> (adult stage, somatic clone) PMID:31112698; kis<10D26> (adult stage, somatic clone) PMID:31112698; 1 more
- Burs (Bursicon): Burs<Z5569> (adult stage) PMID:24814146; Burs<Z1091> (adult stage) PMID:24814146
- Dad (Daughters against dpp): Dad<212> (somatic clone) PMID:23733344
- Cat (Catalase): Cat<n1> PMID:18284659
- rumi (rumi): rumi<44> (somatic clone, increased number, heat sensitive) PMID:21965616
- BubR1 (Bub1-related kinase): BubR1<K1204A> (adult stage, decreased number) PMID:32579921; BubR1<D1326A> (adult stage, decreased number) PMID:32579921
- pie (pineapple eye): pie<f05500> (somatic clone) PMID:25959206
- sav (salvador): sav<SH13> (somatic clone) PMID:24262985
- Dredd (Death related ced-3/Nedd2-like caspase): Dredd<B118> PMID:23781070
- hpo (hippo): hpo<BF33> (somatic clone) PMID:21078993
- Pvr (PDGF- and VEGF-receptor related): Pvr<5363> (somatic clone) PMID:22722927
- Sox100B (Sox100B): Sox100B<del1> (adult stage, decreased number) PMID:32460025
- key (kenny): key<1> PMID:23781070
- ebd1 (earthbound 1): ebd1<240> (adult stage, increased number) PMID:28708826; ebd1<240> (adult stage, cell non-autonomous, increased number) PMID:28708826; ebd1<Df5> (adult stage, cell non-autonomous, increased number) PMID:28708826
- mir-958 (mir-958 stem loop): mir-958<KO> (adult stage, increased number) PMID:34016750
- H (Hairless): H<1> (somatic clone) PMID:20147375; H<2> (somatic clone) PMID:20147375; H<E31> (somatic clone) PMID:20147375
- Rnf146 (Ring finger protein 146): Rnf146<17> (adult stage) PMID:30796047
- da (daughterless): da<3> (somatic clone) PMID:20147375; da<10> (somatic clone) PMID:20147375
- Gfat2 (Glutamine:fructose-6-phosphate aminotransferase 2): Gfat2<Δ1> (adult stage, somatic clone) PMID:30220570
- lin-28 (lin-28): lin-28<Δ1> (somatic clone) PMID:26487778
- mtd (mustard): mtd<EY04695> PMID:23781070; mtd<f06038> PMID:23781070
- spen (split ends): spen<5> (adult stage, somatic clone) PMID:30452449; spen<9E34> (adult stage, somatic clone) PMID:30452449; spen<9C95> (adult stage, somatic clone) PMID:30452449
- trr (trithorax-related): trr<B> (adult stage, somatic clone) PMID:31112698
- Gmd (GDP-mannose 4,6-dehydratase): Gmd<H78> (somatic clone, increased number) PMID:21965616
- tkv (thickveins): tkv<8> (somatic clone) PMID:23733344; tkv<4> (somatic clone) PMID:23733344
- Tsc1 (Tsc1): Tsc1<R453X> (somatic clone) PMID:23843608; Tsc1<Q87X> (somatic clone) PMID:23843608
- Madm (MLF1-adaptor molecule): Madm<3T4> (adult stage, somatic clone) PMID:26323255; Madm<2D2> (adult stage, somatic clone) PMID:26323255
- wts (warts): wts<x1> (somatic clone) PMID:21078993
- scny (scrawny): scny<f01742>
- Sox21a (Sox21a): Sox21a<JC1> (somatic clone) PMID:27187149; Sox21a<JC1> (progressive) PMID:27187149; Sox21a<JC2> PMID:27187149
- yki (yorkie): yki<UAS.cZa> (somatic clone) PMID:24262985
- Mad (Mothers against dpp): Mad<12> (somatic clone) PMID:23733344
- PGRP-SD (Peptidoglycan recognition protein SD): PGRP-SD<sk1> (adult stage, increased number) PMID:30446385
- ft (fat): ft<G-rv> (somatic clone) PMID:21078993
- gig (gigas): gig<192> (somatic clone) PMID:23843608; gig<56> (somatic clone) PMID:23843608
- Acbp6 (Acyl-CoA binding protein 6): Acbp6<Δ1> (decreased number, conditional) PMID:37989752
- Rel (Relish): Rel<E20> PMID:23781070
- Ras85D (Ras oncogene at 85D): Ras85D<ΔC40B> PMID:21167805; Ras85D<V12.UAS> (somatic clone) PMID:23570874
- SH3PX1 (SH3 and PX domain containing 1): SH3PX1<d1> (adult stage) PMID:31006650
- Apc (APC-like): Apc<Q8> (adult stage, increased number) PMID:28708826
- rk (rickets): rk<1> PMID:24814146
- put (punt): put<135> (somatic clone) PMID:23733344
- mir-34 (mir-34 stem loop): mir-34<null> (increased number) PMID:41381577
- Tao (Tao): Tao<eta> (somatic clone) PMID:25160975
- cic (capicua): cic<fet-U6> (somatic clone) PMID:26683696

Further genes annotated to more specific terms (13):
Atg101, aux, brm, CG9062, Chsy, GATAe, mir-bft, N, PEK, Ret, Sara, Src42A, upd3

Phenotype: intestinal stem cell
Wedge shaped diploid cell found in scattered clusters in the midgut epithelium. The broad end of the wedge lies on the basement membrane and contains the nucleus. The tapering apex of the cell extends up towards the lumen.
Identifier: FBbt:00007039
Synonyms: ISC
Parent terms: is a somatic stem cell; part of adult midgut epithelium
Child terms with annotated genes: intestinal stem cell of posterior adult midgut epithelium (15)
